Nelf-E (Negative elongation factor E)
Drosophila melanogaster, TransmiR v3, ChIP-seq

Level 1: binding at a predicted promoter (131):
dme-bantam, dme-let-7, dme-mir-100, dme-mir-1003, dme-mir-1005, dme-mir-1006, dme-mir-1007, dme-mir-1008, dme-mir-1009, dme-mir-1010, dme-mir-1012, dme-mir-1013, dme-mir-1015, dme-mir-1016, dme-mir-10404, dme-mir-11, dme-mir-11182, dme-mir-12, dme-mir-125, dme-mir-13b-2, dme-mir-14, dme-mir-184, dme-mir-190, dme-mir-2281, dme-mir-2282,
dme-mir-2283, dme-mir-2489, dme-mir-2491, dme-mir-2492, dme-mir-2493, dme-mir-2494, dme-mir-2495, dme-mir-2500, dme-mir-2501, dme-mir-252, dme-mir-2535b, dme-mir-275, dme-mir-276a, dme-mir-277, dme-mir-278, dme-mir-279, dme-mir-281-1, dme-mir-281-2, dme-mir-282, dme-mir-283, dme-mir-284, dme-mir-2a-1, dme-mir-2a-2, dme-mir-2b-1, dme-mir-2b-2,
dme-mir-303, dme-mir-304, dme-mir-305, dme-mir-306, dme-mir-307a, dme-mir-308, dme-mir-317, dme-mir-318, dme-mir-33, dme-mir-34, dme-mir-3641, dme-mir-3642, dme-mir-3643, dme-mir-3644, dme-mir-3645, dme-mir-375, dme-mir-4911, dme-mir-4912, dme-mir-4913, dme-mir-4914, dme-mir-4918, dme-mir-4942, dme-mir-4943, dme-mir-4944, dme-mir-4946,
dme-mir-4948, dme-mir-4949, dme-mir-4951, dme-mir-4953, dme-mir-4954, dme-mir-4955, dme-mir-4956, dme-mir-4957, dme-mir-4958, dme-mir-4961, dme-mir-4962, dme-mir-4964, dme-mir-4965, dme-mir-4967, dme-mir-4968, dme-mir-4969, dme-mir-4972, dme-mir-4974, dme-mir-4975, dme-mir-4977, dme-mir-4978, dme-mir-4980, dme-mir-4984, dme-mir-4985, dme-mir-4987,
dme-mir-79, dme-mir-8, dme-mir-929, dme-mir-92a, dme-mir-92b, dme-mir-9370, dme-mir-9371, dme-mir-9373, dme-mir-9374, dme-mir-9375, dme-mir-9377, dme-mir-9378, dme-mir-9379, dme-mir-9380, dme-mir-9382, dme-mir-9384, dme-mir-9388, dme-mir-965, dme-mir-966, dme-mir-967, dme-mir-970, dme-mir-982, dme-mir-986, dme-mir-988, dme-mir-994,
dme-mir-996, dme-mir-997, dme-mir-998, dme-mir-999, dme-mir-9b, dme-mir-9c
